DNM3
Homo sapiens, Harmonizome dataset Pathway Commons Protein-Protein Interactions

dynamin 3. This gene encodes a member of a family of guanosine triphosphate (GTP)-binding proteins that associate with microtubules and are involved in vesicular transport. The encoded protein functions in the development of megakaryocytes. Alternative splicing results in multiple transcript variants. [provided by RefSeq, May 2013] (NCBI Entrez Gene Database, 26052)

Link: http://www.ncbi.nlm.nih.gov/gene/26052
Set type: interacting protein
Association: protein-protein associations from low-throughput or high-throughput protein-protein interaction data
Measurement: association by data aggregation

Genes (508):
AARS1, AARSD1, ABCD1, ABL1, ABRAXAS2, ACLY, ACOT8, ACTG1, ACTG2, ACTN1, ACTN2, ACTN3, ACTN4, ADK, AFG3L2, AGER, AGPAT5, AHCY, AIMP1, ALAD, ALDH18A1, ALDH1L2, ALDH2, AMPH, AP1B1,
AP2A1, AP2A2, AP2B1, AP2M1, AP2S1, AP3B1, APEH, ARAP1, ARHGAP12, ARHGAP20, ARHGAP4, ARHGEF2, ARHGEF7, ASAP1, ASAP2, ATAD1, ATAD3A, ATAD3C, ATG7, ATL3, ATP1A1, ATP1A2, ATP1A3, ATP1A4, ATP2A1,
ATP2A2, ATP2A3, ATP2B1, ATP2B2, ATP2B3, ATP2B4, ATP4A, ATP5F1B, ATP6V1A, ATP6V1B2, ATP6V1H, ATXN10, BABAM2, BAG6, BCR, BTK, BUB3, BZW2, CACYBP, CAD, CAMK2D, CAND1, CANX, CAP1, CAPN2,
CAPZA1, CARD9, CARS1, CAT, CBL, CBLB, CCT2, CCT3, CCT5, CCT6A, CCT7, CCT8, CD14, CD2AP, CD74, CDC37, CHI3L1, CKAP4, CLGN, CLPX, CLTA, CLTC, CNOT1, CNOT10, CNOT11,
CNOT3, COLGALT1, COPA, COPB1, COPB2, COPE, COPG1, COPG2, CORO7, CPSF6, CPT1A, CSDE1, CSE1L, CSK, CSRP1, CSTF3, CTPS1, CTPS2, CTTN, CUL4A, CUL4B, CYFIP1, CYFIP2, CYRIA, CYRIB,
DARS1, DCTN2, DDB1, DDOST, DHCR24, DHCR7, DHX15, DHX9, DIAPH1, DLST, DNAJA1, DNAJA2, DNAJC9, DNM1, DNM1L, DNM2, DOCK4, DOCK5, DOCK8, DPYSL2, DYNC1H1, DYNC1I2, DYNC1LI2, DYNLL1, EEF1D,
EEF1G, EEF2, EFTUD2, EGFR, EIF3B, EIF3D, EIF3F, EIF3H, EIF4A1, EIF4A2, EIF4G1, EIF4G3, ELMO2, EPS15L1, ERGIC3, ERLIN1, ERLIN2, ERRFI1, ESYT1, ESYT2, EXOC5, FAF2, FAR1, FASN, FAU,
FDFT1, FER, FGD6, FKBP5, FKBP8, FKBPL, FNBP1, FRS2, FUS, FYB1, FYN, GAB1, GAB2, GALK1, GAREM1, GAREM2, GARS1, GART, GFPT1, GFPT2, GIT1, GMPS, GNA12, GNA13, GNAI2,
GNAI3, GNAL, GNAO1, GNAS, GNAT3, GRB2, GRK2, GRK3, HACD3, HADHA, HADHB, HARS1, HAT1, HEATR3, HGS, HLA-DPA1, HLA-DPB1, HLA-DQA1, HLA-DQA2, HLA-DQB1, HLA-DQB2, HLA-DRA, HLA-DRB1, HLA-DRB3, HLA-DRB4,
HLA-DRB5, HNRNPD, HNRNPH1, HNRNPM, HNRNPR, HOMER1, HSF2, HSP90AA1, HSP90AA2P, HSP90AA4P, HSP90AB1, HSP90AB2P, HSP90AB4P, HSP90B1, HSPA9, HSPD1, HSPG2, HUNK, IARS1, IDH1, IDH2, IGF2BP1, IKBIP, IKBKB, IKBKG,
ILKAP, IMMT, IMPDH2, INPPL1, IPO5, IPO7, IPO8, IPO9, IRS1, IRS2, IRS4, ITGB2, KARS1, KCTD12, KHDRBS1, KHSRP, KIF5A, KIF5B, KIF5C, KIRREL1, KLC1, KPNB1, KRT33A, KRT36, KTN1,
L1CAM, LANCL1, LARS1, LCP1, LCP2, LMAN2, LPCAT1, LPCAT2, LRPPRC, LRRC8C, LRRK1, LY96, M6PR, MAP4K3, MAP4K5, MAPK1, MARS1, MCM2, MCM4, MCM6, MLF2, MOGS, MSH2, MTA2, MYCBP,
MYH9, MYO1E, MYO1F, NCAPG, NCKAP1, NCKAP1L, NCKIPSD, NCSTN, NDUFS1, NEK9, NGF, NIBAN1, NISCH, NOMO1, NONO, NRDC, NRF1, NSF, NTRK1, NUCLEOLIN, NUDCD3, ODR4, OGDH, OGDHL, OLA1,
OPLAH, OTULINL, PABPC1, PABPC3, PABPC4, PAICS, PCBP1, PCBP2, PDCD6IP, PDHA1, PDHB, PDIA6, PFKL, PFKP, PHGDH, PIK3AP1, PIK3C2B, PIK3CA, PIK3CB, PIK3R1, PIK3R2, PIK3R3, PLAA, PLCG1, PLIN3,
PLOD1, PLS1, PLS3, POLD1, PPA2, PPM1B, PPP1CA, PPP1CB, PPP1CC, PPP2CB, PPP2R2A, PPP5C, PPT1, PRKACA, PRKACB, PRKAG1, PRKCD, PRKDC, PRMT1, PRMT5, PRR4, PSMC3, PSMC4, PSMC5, PSMC6,
PSMD1, PSMD11, PSMD12, PSMD13, PSMD14, PSMD2, PSMD3, PSMD6, PSMD7, PSTPIP2, PTK2B, PTPN11, PTPN12, PTPN18, PTPRA, PTPRJ, QARS, RADIL, RARS1, RBBP4, RBBP6, RNH1, RNPEP, RPLP0, RPS6KA1,
RPS6KA2, RPS6KA3, RRM1, SART3, SCAMP3, SCCPDH, SCFD2, SCYL1, SDHA, SEC23B, SEC63, SERPINB8, SERPINH1, SF3A1, SFXN3, SH2D5, SH3BP1, SH3GL1, SH3GL2, SH3GL3, SH3PXD2A, SH3PXD2B, SHC1, SIRPA, SKAP2,
SLAIN2, SLC1A5, SLC25A12, SLC25A13, SLC25A24, SLC25A5, SLC25A6, SLC3A2, SLC7A5, SMARCB1, SNX18, SOS1, SOS2, SPINDOC, SQOR, SRPRA, STAMBP, STAT3, STUB1, STXBP2, SUN2, SURF4, SYNCRIP, SYNJ1, TAB1,
TARS1, TEC, TECR, TFG, TIMM50, TLR4, TMPO, TNPO1, TNPO2, TPP1, TRAP1, TRIM28, TRIP13, TSG101, TTC1, TTYH2, TUBAL3, TUBB1, TUBB3, TUBB4A, TUBB8, TUFM, UBA1, UBA7, UBASH3B,
UBC, UBE3C, UBR4, UQCRC2, USP15, VARS1, VAV3, VCP, VDAC2, VPS35, WASHC5, WASL, WDR44, WDR6, WDR77, WIPF1, WIPF2, WIPF3, XPO1, XPO4, XPO7, XPOT, XRCC4, XRCC5, XRCC6,
YWHAB, YWHAE, YWHAG, YWHAH, YWHAQ, YWHAZ, ZMPSTE24, ZWILCH
